ketone bodies biosynthetic pathway
Rattus norvegicus, Rat Genome Database Pathway Ontology annotations

Those metabolic reactions involved in the synthesis of acetoacetate and beta-hydroxybutyrate, also known as ketone bodies, although only acetoacetate is a ketone. Generally, the acetyl-CoA derived from fatty acid oxidation enters the citrate cycle. In the liver, a substantial fraction of acetyl-CoA is converted to ketone bodies which are then released into the bloodstream to supply peripheral tissues.

Identifier: PW:0000776
Parent terms: is a ketone bodies metabolic pathway
Evidence codes: TAS traceable author statement

Genes annotated directly (2):
- Hmgcs1 (3-hydroxy-3-methylglutaryl-CoA synthase 1): TAS PMID:9893938
- Hmgcs2 (3-hydroxy-3-methylglutaryl-CoA synthase 2): TAS PMID:9893938
